# combined pituitary hormone deficiency 4

Organism: Mus musculus
Source: Alliance of Genome Resources disease annotations
Evidence codes: IEA electronic annotation

A combined pituitary hormone deficiency that has material basis in heterozygous mutation in the LHX4 gene on chromosome 1q25.

Associated genes (1):
- Lhx4 (LIM homeobox protein 4): implicated via orthology, IEA based on LHX4 (Hsa)

Identifier: DOID:0061017
Synonyms: combined pituitary hormone deficiency with or without cerebellar defects; CPHD4; LHX4-RELATED CONDITION; short stature, pituitary and cerebellar defects, and small sella turcica; short stature-pituitary and cerebellar defects-small sella turcica syndrome
Parent terms: is a autosomal dominant disease; is a Multiple Abnormalities; is a combined pituitary hormone deficiency
